Organism: Homo sapiens
Source: Enrichr library ARCHS4 TFs Coexp
Set type: genes whose expression correlates most with the named gene across public RNA-seq samples
Resource: http://amp.pharm.mssm.edu/archs4

Genes (299):
AAR2 ABRAXAS1 AC097711.1 ACP1 ADAM29 AFG2A AKAP9 AL356053.1 ANHX ANKRD12 ANKRD36C APPL1 ARHGAP5 ARID4B ASB9 ASCC1 ATF6 ATG4A BEAN1 BLTP1 BNIP3 BPTF BRWD1 BTF3P12 BTG3
C14orf119 C3orf38 CACNB2 CASP8AP2 CCDC110 CCDC7 CDCP1 CEP135 CEP295 CEP97 CHD1 CHD9 CIBAR1 CITED1 CNOT4 COL4A6 COMMD6 COX16 CPLANE1 CPNE3 CRIPT CROCCP4 CSNK1A1 CTD-2102P23.1 CTPS2
CYLD DARS1 DCAF4L1 DDX50 DNAJC24 DUSP11 DZANK1 DZIP3 EEF1GP1 EFCAB3 EFCAB6 EIF2AK2 EIF3I ELP2 EMC2 ENPP2 EPB41L5 ERAP1 ERGIC2 ESD EVI5 EXOC2 EXPH5 FAM185BP FATE1
FRA10AC1 FRYL FTH1P22 FUT8 FYTTD1 GAS2 GCC2 GOLGA4 GPBP1 GPR174 GTF2H2C HACD3 HAUS6 HELB HIBCH HLTF HNRNPKP3 HPS5 HSPA13 HSPA4L IFT74 IFTAP IL23R IMMP2L IMPACT
INHA INTS4P1 KAT6B KB-1396H2.2 KCNA5 KIF27 KLHL3 KMT2E KPNA6 KRR1 KTN1 LINC02210 LLPH LNX2 LONP2 LRRIQ1 MAP3K15 MAP3K2 MBNL2 MBOAT4 MDP1 METTL15 METTL21EP MGARP MIA2
MID1 MISFA MNAT1 MPDZ MPHOSPH9 MTCYBP16 MTX3 MYO6 N4BP2L2 NAPEPLD NBDY NBEAL1 NDUFAF7 NDUFB4P12 NECTIN3 NIFKP3 NIPBL NME6 NPM1P37 OSGEPL1 P4HA1 PACRGL PAPOLA PARD3 PARP11
PAX6 PCNP PDCL3P3 PHAF1 PHF20 PHF2P2 PHF3 PHIP PIAS1 PIGB PIK3C2A PKN2 PLCE1 PLCH1 PMCHL1 PMS2 PNPO POLK PPP1R12A PPP1R9A PPWD1 PPY PRELID3B PRKD1 PRORP
PRSS23 PSMC6 PSMD10 PTCD2 PTK2 PTPN13 PURA PUS7L QSER1 RAB3IP RALGAPA1 RAPGEF6 RBM23 RBM39 RCN1 RDX REEP3 RFWD3 RGPD5 RGPD6 RHBDD1 RHOBTB3 RNF216 RNF217 RO60
ROCK1 RP1-217P22.2 RP11-159D12.5 RP11-386I23.1 RP11-571F15.3 RP11-758N13.3 RPL23AP32 RPRD1A RPS2P45 RSF1 RSRC1 RTRAF RWDD3 SARNP SCAF11 SCG5 SDHAF4 SEPTIN10 SEPTIN10P1 SEPTIN7 SLAMF1 SLC16A12 SLC25A43 SLC30A8 SLC7A2
SLK SLX4IP SMAD5 SMARCA1 SMC3 SMIM30 SON SPAG16 SPCS2P4 SPDYE16 SPDYE17 SPICE1 SSTR1 STRN3 SUCO SUPT20H TANK TASOR TAX1BP1 TBL1XR1 TCEAL8 TCEAL9 TDRD9 TERB1 THG1L
TJP1 TLK2 TMA16 TMEM106B TMEM116 TMEM14A TMEM245 TMEM263 TMEM35B TMEM60 TNRC6B TPR TRIM46 TRIP11 TSPAN6 TTC8 TUT4 TVP23B TVP23C UFL1 UGGT2 USHBP1 USP34 USP37 VPS13A
VPS13B VPS35 WARS2 WASHC3 XRN1 YIPF6 ZBED11 ZC3H6 ZC3HC1 ZDBF2 ZDHHC2 ZFP30 ZFR ZKSCAN1 ZMAT1 ZNF236 ZNF24 ZNF292 ZNF451 ZNF549 ZNF671 ZNF737 ZNF831 ZZZ3

Gene list: BBX human tf ARCHS4 coexpression
